# Spi1 (Spi-1 proto-oncogene)

Organism: Mus musculus
Source: DoRothEA
Confidence scale: A (highest, curated) to E (lowest, predicted from motifs or co-expression)

Confidence A, negative mode of regulation (5):
Fpr1, Parg, Itgax, Macrod1, Bcl6

Confidence A, positive mode of regulation (95):
- Acp5 (acid phosphatase 5, tartrate resistant)
- Apbb1ip (amyloid beta precursor protein binding family B member 1 interacting protein)
- B2m (beta-2 microglobulin)
- Bpi (bactericidal permeablility increasing protein)
- Btk (Bruton agammaglobulinemia tyrosine kinase)
- Ccl5 (C-C motif chemokine ligand 5)
- Cd14 (CD14 antigen)
- Cd163 (CD163 antigen)
- Cd22 (CD22 antigen)
- Cd40 (CD40 antigen)
- Cd47 (CD47 antigen (Rh-related antigen, integrin-associated signal transducer))
- Cd53 (CD53 antigen)
- Cd86 (CD86 antigen)
- Ciita (class II transactivator)
- Clec4g (C-type lectin domain family 4, member g)
- Crebbp (CREB binding protein)
- Csf1 (colony stimulating factor 1 (macrophage))
- Csf1r (colony stimulating factor 1 receptor)
- Csf2 (colony stimulating factor 2 (granulocyte-macrophage))
- Csf2ra (colony stimulating factor 2 receptor, alpha, low-affinity (granulocyte-macrophage))
- Csf3r (colony stimulating factor 3 receptor)
- Ctse (cathepsin E)
- Ctsg (cathepsin G)
- Ctsk (cathepsin K)
- Ctss (cathepsin S)
- Cxcr1 (C-X-C motif chemokine receptor 1)
- Cxcr2 (C-X-C motif chemokine receptor 2)
- Cybb (cytochrome b-245, beta polypeptide)
- Dab2 (disabled 2, mitogen-responsive phosphoprotein)
- Dapk2 (death-associated protein kinase 2)
- Egr2 (early growth response 2)
- Elane (elastase, neutrophil expressed)
- Erg (ETS transcription factor)
- Fcer1a (Fc receptor, IgE, high affinity I, alpha polypeptide)
- Fes (Fes proto-oncogene, tyrosine kinase)
- Fli1 (Fli1 proto-oncogene, ETS transcription factor)
- Flii (flightless I actin binding protein)
- Fos (Fos proto-oncogene, AP-1 transcription factor subunit)
- Gata1 (GATA binding protein 1)
- Hck (Hck proto-oncogene, Src family tyrosine kinase)
- Icam1 (intercellular adhesion molecule 1)
- Ifi204 (interferon activated gene 204)
- Ifi205 (interferon activated gene 205)
- Ifi211 (interferon activated gene 211)
- Ifit3 (interferon-induced protein with tetratricopeptide repeats 3)
- Ifit3b (interferon-induced protein with tetratricopeptide repeats 3B)
- Il12b (interleukin 12b)
- Il1b (interleukin 1 beta)
- Il5 (interleukin 5)
- Il5ra (interleukin 5 receptor, alpha)
- Itga2b (integrin alpha 2b)
- Itgam (integrin alpha M)
- Itgb1 (integrin beta 1 (fibronectin receptor beta))
- Itgb2 (integrin beta 2)
- Jchain (immunoglobulin joining chain)
- Kcnma1 (potassium large conductance calcium-activated channel, subfamily M, alpha member 1)
- Lcp2 (lymphocyte cytosolic protein 2)
- Lsp1 (lymphocyte specific 1)
- Ly96 (lymphocyte antigen 96)
- Mcm3ap (minichromosome maintenance complex component 3 associated protein)
- Mme (membrane metallo endopeptidase)
- Mmp2 (matrix metallopeptidase 2)
- Mndal (myeloid nuclear differentiation antigen like)
- Mpo (myeloperoxidase)
- Msr1 (macrophage scavenger receptor 1)
- Myb (Myb proto-oncogene, transcription factor)
- Ncf1 (neutrophil cytosolic factor 1)
- Ncf2 (neutrophil cytosolic factor 2)
- Ncf4 (neutrophil cytosolic factor 4)
- Nr3c1 (nuclear receptor subfamily 3, group C, member 1)
- P2ry10 (purinergic receptor P2Y, G-protein coupled 10)
- Pdgfrb (platelet derived growth factor receptor, beta polypeptide)
- Ppbp (pro-platelet basic protein)
- Prtn3 (proteinase 3)
- Ptgir (prostaglandin I receptor (IP))
- Ptprc (protein tyrosine phosphatase receptor type C)
- Ptpre (protein tyrosine phosphatase receptor type E)
- Rel (Rel proto-oncogene, NFKB subunit)
- Runx1 (runt related transcription factor 1)
- Scarb1 (scavenger receptor class B, member 1)
- Scarb2 (scavenger receptor class B, member 2)
- Serpinb1a (serine (or cysteine) peptidase inhibitor, clade B, member 1a)
- Serpinb1b (serine (or cysteine) peptidase inhibitor, clade B, member 1b)
- Serpinb1c (serine (or cysteine) peptidase inhibitor, clade B, member 1c)
- Stat3 (signal transducer and activator of transcription 3)
- Tal1 (T cell acute lymphocytic leukemia 1)
- Tbxas1 (thromboxane A synthase 1, platelet)
- Tfec (transcription factor EC)
- Tgfbr2 (transforming growth factor, beta receptor II)
- Tlr4 (toll-like receptor 4)
- Tnf (tumor necrosis factor)
- Tyrobp (TYRO protein tyrosine kinase binding protein)
- Vav1 (vav guanine nucleotide exchange factor 1)
- Vip (vasoactive intestinal polypeptide)
- Was (Wiskott-Aldrich syndrome)
